Organism: Mus musculus
Source: miEAA, miRTarBase mature

microRNAs (40):
mmu-miR-10a-5p, mmu-miR-10b-5p, mmu-miR-1195, mmu-miR-1199-5p, mmu-miR-125a-3p, mmu-miR-1b-5p, mmu-miR-290a-5p, mmu-miR-292a-5p, mmu-miR-297b-3p, mmu-miR-298-5p, mmu-miR-3089-5p, mmu-miR-30a-5p, mmu-miR-30b-5p, mmu-miR-30c-5p, mmu-miR-30d-5p, mmu-miR-30e-5p, mmu-miR-329-3p, mmu-miR-338-3p, mmu-miR-339-5p, mmu-miR-34a-5p, mmu-miR-34b-5p, mmu-miR-34c-5p, mmu-miR-362-3p, mmu-miR-384-5p, mmu-miR-449a-5p,
mmu-miR-449b, mmu-miR-449c-5p, mmu-miR-466a-3p, mmu-miR-466b-3p, mmu-miR-466c-3p, mmu-miR-466d-3p, mmu-miR-466e-3p, mmu-miR-466m-3p, mmu-miR-466o-3p, mmu-miR-466p-3p, mmu-miR-467g, mmu-miR-511-5p, mmu-miR-532-5p, mmu-miR-709, mmu-miR-759

microRNA set: Zfp446
